Organism: Xenopus tropicalis
Source: Gene Ontology annotations
Aspect: biological process
Evidence codes: ISS sequence or structural similarity

Genes annotated directly (1):
- dvl2 (dishevelled segment polarity protein 2): acts upstream of or within, ISS

GO term: activation of GTPase activity
Any process that initiates the activity of an inactive GTPase through the replacement of GDP by GTP.
Identifier: GO:0090630
Parent terms: is a positive regulation of GTPase activity
